Kinase: CDK11B (cyclin dependent kinase 11B)
Species: Homo sapiens
Database: KEA3, PhosphoSitePlus 2021 library
Content: substrates from PhosphoSitePlus

Substrates (2):
AR, EIF3F
